Organism: Homo sapiens
Source: RegNetwork

Targets (4):
HOXA10, MEIS1, GMNN, CREBBP

Regulator: HOXA11 (homeobox A11)
